congenital stationary night blindness 1E
Xenopus tropicalis, Alliance of Genome Resources disease annotations

A congenital stationary night blindness characterized by autosomal recessive inheritance that has material basis in homozygous or compound heterozygous mutation in the GPR179 gene on chromosome 17q12.

Identifier: DOID:0110869
Synonyms: congenital stationary night blindness 1E autosomal recessive; congenital stationary night blindness, type 1E; CSNB1E; CSNB, complete, autosomal recessive; GPR179-related condition; GPR179-RELATED DISORDERS
Parent terms: is a congenital stationary night blindness; is a autosomal recessive disease
Evidence codes: IEA electronic annotation

Associated genes (1):
- gpr179 (G protein-coupled receptor 179): implicated via orthology, IEA based on GPR179 (Hsa), Gpr179 (Mmu), gpr179 (Dre)
